GO term: histone H1K75 acetyltransferase activity
Species: Gallus gallus
Database: Gene Ontology annotations
Description: Catalysis of the reaction: acetyl-CoA + histone H1 L-lysine (position 75) = CoA + histone H1 N6-acetyl-L-lysine (position 75).
Identifier: GO:0160263
Parent terms: is a histone H1 acetyltransferase activity
Aspect: molecular function
Evidence codes: IEA electronic annotation

Genes annotated directly (1):
- EP300 (E1A binding protein p300): enables, IEA
